spinocerebellar ataxia 45
Caenorhabditis elegans, Alliance of Genome Resources disease annotations

An autosomal dominant cerebellar ataxia that has material basis in heterozygous mutation in the FAT2 gene on chromosome 5q33.

Identifier: DOID:0080287
Synonyms: FAT2-RELATED CONDITION; SCA45; spinocerebellar ataxia type 45
Parent terms: is a autosomal dominant cerebellar ataxia
Evidence codes: IEA electronic annotation

Associated genes (1):
- cdh-4 (Cadherin-4): implicated via orthology, IEA based on FAT2 (Hsa)
